Organism: Homo sapiens
Source: Probes & Drugs

Targets (6):
- SMN1 (survival of motor neuron 1, telomeric): biochemical pActivity 6.45
- HTT (huntingtin): biochemical pActivity 4.45
- RORC (RAR related orphan receptor C): biochemical pActivity 4.95
- MAPT (microtubule associated protein tau): biochemical pActivity 4.97
- ALDH1A1 (aldehyde dehydrogenase 1 family member A1): biochemical pActivity 4.45
- FTL (ferritin light chain): biochemical pActivity 4.55

Compound: PD226599
